Organism: Homo sapiens
Source: miEAA, miRTarBase mature

microRNAs (1):
- hsa-miR-34a-5p

microRNA set: HIST1H3I
